Compound: VANILLIN
Species: Homo sapiens
Database: Probes & Drugs

Targets (11):
- TRIM33 (tripartite motif containing 33): biochemical pActivity 6.49
- TAS2R20 (taste 2 receptor member 20): agonist
- ABAT (4-aminobutyrate aminotransferase): biochemical pActivity 4.77
- HPGD (15-hydroxyprostaglandin dehydrogenase): biochemical pActivity 4.4
- PNLIP (pancreatic lipase): biochemical pActivity 4.13
- ALDH5A1 (aldehyde dehydrogenase 5 family member A1): biochemical pActivity 4.81
- ALDH1A1 (aldehyde dehydrogenase 1 family member A1): biochemical pActivity 4.72
- TRIM24 (tripartite motif containing 24): biochemical pActivity 6.79
- TAS2R39 (taste 2 receptor member 39): agonist
- TRPV3 (transient receptor potential cation channel subfamily V member 3): activator
- TAS2R14 (taste 2 receptor member 14): agonist
